BMS-566394
Homo sapiens, Probes & Drugs

Targets (4):
- ADAM17 (ADAM metallopeptidase domain 17): biochemical pActivity 6.89
- ADAMTS4 (ADAM metallopeptidase with thrombospondin type 1 motif 4): biochemical pActivity 5.17
- ADAMTS5 (ADAM metallopeptidase with thrombospondin type 1 motif 5): biochemical pActivity 5.86
- MMP12 (matrix metallopeptidase 12): biochemical pActivity 5.1
